Gene set: Red Blood Cell Count measurement
Species: Homo sapiens
Database: Enrichr library DisGeNET
Set type: genes associated with a disease
Resource: https://www.disgenet.org

Genes (117):
- SMAD7 (SMAD family member 7)
- NOL4L (nucleolar protein 4 like)
- AZGP1 (alpha-2-glycoprotein 1, zinc-binding)
- ZMIZ1-AS1 (ZMIZ1 antisense RNA 1)
- RREB1 (ras responsive element binding protein 1)
- BCL2 (BCL2 apoptosis regulator)
- RSPO3 (R-spondin 3)
- MEF2C-AS1 (MEF2C antisense RNA 1)
- DNAJC24 (DnaJ heat shock protein family (Hsp40) member C24)
- DENND2B (DENN domain containing 2B)
- ANP32B (acidic nuclear phosphoprotein 32 family member B)
- LINC01122 (long independently transcribed non-coding RNA 1122)
- XPO7 (exportin 7)
- BCL11A (BCL11 transcription factor A)
- SMIM1 (small integral membrane protein 1 (Vel blood group))
- NRG4 (neuregulin 4)
- MITF (melanocyte inducing transcription factor)
- MPP1 (MAGUK p55 scaffold protein 1)
- MCM4 (minichromosome maintenance complex component 4)
- EGLN1 (egl-9 family hypoxia inducible factor 1)
- SH2B3 (SH2B adaptor protein 3)
- FBLN1 (fibulin 1)
- MAST2 (microtubule associated serine/threonine kinase 2)
- RAD51B (RAD51 paralog B)
- DENND4A (DENN domain containing 4A)
- LINC01221 (long independently transcribed non-coding RNA 1221)
- ZAN (zonadhesin)
- AXIN1 (axin 1)
- KDM2A (lysine demethylase 2A)
- MAX (MYC associated transcriptional regulator X)
- TRAF3IP3 (TRAF3 interacting protein 3)
- TMEM72-AS1 (TMEM72 antisense RNA 1)
- TERT (telomerase reverse transcriptase)
- WNT7B (Wnt family member 7B)
- PFAS (phosphoribosylformylglycinamidine synthase)
- AFF1 (ALF transcription elongation factor 1)
- TOX2 (TOX high mobility group box family member 2)
- SP1 (Sp1 transcription factor)
- PROX1 (prospero homeobox 1)
- MARCHF8
- HLA-DQA1 (major histocompatibility complex, class II, DQ alpha 1)
- RCL1 (RNA terminal phosphate cyclase like 1)
- CSRP3 (cysteine and glycine rich protein 3)
- GCKR (glucokinase regulator)
- SIM2 (SIM bHLH transcription factor 2)
- ESR2 (estrogen receptor 2)
- MIR4435-2HG (MIR4435-2 host gene)
- SLC12A7 (solute carrier family 12 member 7)
- ACOXL (acyl-CoA oxidase like)
- TRIM58 (tripartite motif containing 58)
- CACNA1C (calcium voltage-gated channel subunit alpha1 C)
- HK1 (hexokinase 1)
- SBF2 (SET binding factor 2)
- G6PD (glucose-6-phosphate dehydrogenase)
- PHGDH (phosphoglycerate dehydrogenase)
- SLC25A37 (solute carrier family 25 member 37)
- BCAS3 (BCAS3 microtubule associated cell migration factor)
- MYRF (myelin regulatory factor)
- TRPS1 (transcriptional repressor GATA binding 1)
- LUC7L (LUC7 like)
- GMDS (GDP-mannose 4,6-dehydratase)
- CNTN2 (contactin 2)
- TMC6 (transmembrane channel like 6)
- TBX6 (T-box transcription factor 6)
- FAM234A (family with sequence similarity 234 member A)
- SH2B1 (SH2B adaptor protein 1)
- PRKAG2 (protein kinase AMP-activated non-catalytic subunit gamma 2)
- CCND3 (cyclin D3)
- IKZF1 (IKAROS family zinc finger 1)
- USP49 (ubiquitin specific peptidase 49)
- THRB (thyroid hormone receptor beta)
- GAS6 (growth arrest specific 6)
- FBRSL1 (fibrosin like 1)
- MYO16 (myosin XVI)
- SHROOM3 (shroom family member 3)
- ZNF217 (zinc finger protein 217)
- SLC40A1 (solute carrier family 40 member 1)
- CENPT (centromere protein T)
- PRRG2 (proline rich and Gla domain 2)
- PRDM16 (PR/SET domain 16)
- PLCL2 (phospholipase C like 2)
- LSR (lipolysis stimulated lipoprotein receptor)
- FARSA (phenylalanyl-tRNA synthetase subunit alpha)
- HBS1L (HBS1 like translational GTPase)
- VEGFA (vascular endothelial growth factor A)
- CCDC26 (CCDC26 long non-coding RNA)
- FNTB (farnesyltransferase, CAAX box, subunit beta)
- CTIF (cap binding complex dependent translation initiation factor)
- THAP11 (THAP domain containing 11)
- MEF2C (myocyte enhancer factor 2C)
- ZFPM1 (zinc finger protein, FOG family member 1)
- ZBTB7A (zinc finger and BTB domain containing 7A)
- ZBTB38 (zinc finger and BTB domain containing 38)
- LINC02210-CRHR1 (LINC02210-CRHR1 readthrough)
- PXK (PX domain containing serine/threonine kinase like)
- A4GALT (alpha 1,4-galactosyltransferase (P1PK blood group))
- TFCP2L1 (transcription factor CP2 like 1)
- PRKCE (protein kinase C epsilon)
- PSD4 (pleckstrin and Sec7 domain containing 4)
- MTX1 (metaxin 1)
- ZC3H4 (zinc finger CCCH-type containing 4)
- MECOM (MDS1 and EVI1 complex locus)
- TFR2 (transferrin receptor 2)
- PRKAR1B (protein kinase cAMP-dependent type I regulatory subunit beta)
- PLIN4 (perilipin 4)
- GLIS3 (GLIS family zinc finger 3)
- LIN54 (lin-54 DREAM MuvB core complex component)
- ITIH3 (inter-alpha-trypsin inhibitor heavy chain 3)
- FOXP1 (forkhead box P1)
- KLF7 (KLF transcription factor 7)
- KLHL29 (kelch like family member 29)
- HFE (homeostatic iron regulator)
- CD36 (CD36 molecule (CD36 blood group))
- MYB (MYB proto-oncogene, transcription factor)
- CC2D2A (coiled-coil and C2 domain containing 2A)
- CHURC1-FNTB (CHURC1-FNTB readthrough)
- NPRL3 (NPR3 like, GATOR1 complex subunit)
